# common variable immunodeficiency 10

Organism: Rattus norvegicus
Source: Rat Genome Database disease ontology annotations
Evidence codes: ISO sequence orthology

A common variable immunodeficiency that has material basis in heterozygous mutation in the NFKB2 gene on chromosome 10q24.

Genes annotated directly (2):
- Tnfrsf13b (TNF receptor superfamily member 13B): ISO from ClinVar PMID:25741868
- Nfkb2 (nuclear factor kappa B subunit 2): ISO from OMIM; ISO from ClinVar PMID:16199547

Identifier: DOID:0081152
Synonyms: common variable immunodeficiency with central adrenal insufficiency; CVID10; DAVID; deficit in anterior pituitary function and variable immunodeficiency; NFKB2-RELATED DISORDER
Parent terms: is a autosomal dominant disease; is a common variable immunodeficiency
